# aldehyde oxidase activity

Organism: Drosophila melanogaster
Source: Gene Ontology annotations
Aspect: molecular function
Evidence codes: IDA direct assay; IEA electronic annotation; IMP mutant phenotype; ISS sequence or structural similarity

Catalysis of the reaction: an aldehyde + O2 + H2O = a carboxylate + H2O2 + H+.

Genes annotated directly (4):
- AOX2 (Aldehyde oxidase 2): enables, IMP PMID:24737760; IEA
- AOX3 (Aldehyde oxidase 3): enables, IMP PMID:24737760; IEA
- AOX4 (Aldehyde oxidase 4): enables, IEA; ISS PMID:24737760
- AOX1 (Aldehyde oxidase 1): enables, IDA PMID:24737760; IMP PMID:24737760; IEA

Identifier: GO:0004031
Parent terms: is a oxidoreductase activity, acting on the aldehyde or oxo group of donors, oxygen as acceptor
Child terms with annotated genes: pyridoxal oxidase activity (1)
